GO term: amidophosphoribosyltransferase activity
Species: Rattus norvegicus
Database: Gene Ontology annotations
Description: Catalysis of the reaction: 5-phospho-beta-D-ribosylamine + L-glutamate + diphosphate = 5-phospho-alpha-D-ribose 1-diphosphate + L-glutamine + H2O.
Identifier: GO:0004044
Parent terms: is a pentosyltransferase activity
Aspect: molecular function
Evidence codes: IBA biological aspect of ancestor; IDA direct assay; IEA electronic annotation; ISO sequence orthology

Genes annotated directly (1):
- Ppat (phosphoribosyl pyrophosphate amidotransferase): enables, IDA PMID:8463258; IEA; IBA; ISO
